Organism: Homo sapiens
Source: Probes & Drugs

Targets (54):
- TNK1 (tyrosine kinase non receptor 1): biochemical pActivity 6.27
- AURKB (aurora kinase B): biochemical pActivity 8.96
- ROCK2 (Rho associated coiled-coil containing protein kinase 2): biochemical pActivity 5.62
- ACVR1 (activin A receptor type 1): biochemical pActivity 5.43
- MYLK3 (myosin light chain kinase 3): biochemical pActivity 6.98
- AURKA (aurora kinase A): biochemical pActivity 6.31
- AXL (AXL receptor tyrosine kinase): inhibitor; biochemical pActivity 6.05
- TPX2 (TPX2 microtubule nucleation factor): biochemical pActivity 6.31
- BMP2K (BMP2 inducible kinase): biochemical pActivity 6.77
- MAP4K4 (mitogen-activated protein kinase kinase kinase kinase 4): biochemical pActivity 5.91
- INCENP (inner centromere protein): biochemical pActivity 8.96
- ACVR2B (activin A receptor type 2B): biochemical pActivity 5.0
- MAPKAPK2 (MAPK activated protein kinase 2): biochemical pActivity 5.0
- RET (ret proto-oncogene): biochemical pActivity 7.17
- MAP3K11 (mitogen-activated protein kinase kinase kinase 11): biochemical pActivity 4.75
- MDN1 (midasin AAA ATPase 1): inhibitor; biochemical pActivity 5.7
- SIK2 (salt inducible kinase 2): biochemical pActivity 6.16
- CSNK1D (casein kinase 1 delta): biochemical pActivity 4.74
- NTRK1 (neurotrophic receptor tyrosine kinase 1): biochemical pActivity 5.23
- RIPK2 (receptor interacting serine/threonine kinase 2): biochemical pActivity 6.21
- FLT4 (fms related receptor tyrosine kinase 4): inhibitor; biochemical pActivity 7.13
- CYP3A4 (cytochrome P450 family 3 subfamily A member 4): biochemical pActivity 4.82
- PIK3C3 (phosphatidylinositol 3-kinase catalytic subunit type 3): inhibitor; biochemical pActivity 5.82
- IKBKE (inhibitor of nuclear factor kappa B kinase subunit epsilon): inhibitor; biochemical pActivity 5.71
- TGFBR1 (transforming growth factor beta receptor 1): biochemical pActivity 5.71
- DCK (deoxycytidine kinase): biochemical pActivity 5.67
- ABCD3 (ATP binding cassette subfamily D member 3): inhibitor; biochemical pActivity 5.71
- MAP2K5 (mitogen-activated protein kinase kinase 5): biochemical pActivity 5.71
- TEK (TEK receptor tyrosine kinase): inhibitor; biochemical pActivity 7.23
- AURKC (aurora kinase C): inhibitor; biochemical pActivity 8.82; cellular pActivity 7.34
- PRKD2 (protein kinase D2): biochemical pActivity 5.83
- CIT (citron rho-interacting serine/threonine kinase): biochemical pActivity 5.54
- RAB5C (RAB5C, member RAS oncogene family): inhibitor; biochemical pActivity 5.85
- TESK2 (testis associated actin remodelling kinase 2): inhibitor; biochemical pActivity 5.88
- FECH (ferrochelatase): biochemical pActivity 5.62
- SIK1 (salt inducible kinase 1): inhibitor; biochemical pActivity 7.16
- MAPK14 (mitogen-activated protein kinase 14): biochemical pActivity 5.07
- ACAD10 (acyl-CoA dehydrogenase family member 10): biochemical pActivity 5.95
- CYP2C9 (cytochrome P450 family 2 subfamily C member 9): biochemical pActivity 4.42
- PRKD3 (protein kinase D3): biochemical pActivity 5.71
- MAP3K4 (mitogen-activated protein kinase kinase kinase 4): biochemical pActivity 5.84
- FGFR1 (fibroblast growth factor receptor 1): inhibitor; biochemical pActivity 7.11
- PLK4 (polo like kinase 4): biochemical pActivity 6.24
- ADCK1 (aarF domain containing kinase 1): biochemical pActivity 4.64
- FLT1 (fms related receptor tyrosine kinase 1): inhibitor; biochemical pActivity 7.38
- FLT3 (fms related receptor tyrosine kinase 3): biochemical pActivity 7.28
- PTK6 (protein tyrosine kinase 6): biochemical pActivity 5.09
- ACVR1B (activin A receptor type 1B): biochemical pActivity 5.92
- CYP2C19 (cytochrome P450 family 2 subfamily C member 19): biochemical pActivity 4.09
- EPHB6 (EPH receptor B6): biochemical pActivity 5.42
- CYP2D6 (cytochrome P450 family 2 subfamily D member 6 (gene/pseudogene)): biochemical pActivity 4.92
- AKT3 (AKT serine/threonine kinase 3): biochemical pActivity 5.48
- DDR2 (discoidin domain receptor tyrosine kinase 2): inhibitor; biochemical pActivity 5.74
- DDR1 (discoidin domain receptor tyrosine kinase 1): inhibitor; biochemical pActivity 6.06

Compound: GSK1070916
